# phospholipid catabolic process (GO:0009395)

Organism: Caenorhabditis elegans
Source: WormEnrichr library GO Biological Process AutoRIF
Set type: genes linked to the term through PubMed papers that mention both

Genes (44):
aak-2, acl-7, acs-2, acs-4, ads-1, age-1, anoh-1, arf-1, arf-6, ced-1, ced-2, ced-3, ced-5, ced-7, ced-8, daf-16, daf-2, daf-7, ehbp-1, far-1, fard-1, fasn-1, flcn-1, fzo-1, grl-21,
lst-4, mdt-28, mtm-1, nhr-1, nhr-25, piki-1, pod-2, ptr-24, rab-10, rab-35, rab-5, rme-4, sbp-1, scav-3, set-16, ssu-1, tbc-10, ttr-11, unc-38
